# 16969345-Table3

Organism: Homo sapiens
Source: Harmonizome dataset GeneSigDB Published Gene Signatures
Set type: PubMedID
Association: gene-PubMedID associations by PubMedID of publication reporting gene signature
Measurement: association by data aggregation

Genes (23):
CIRBP, COL6A1, DCT, FOXO1, GSTM5, ID4, IGFBP5, INSR, LAMB2, LEPR, LRP6, LTBP2, MAOB, OPCML, PAX8, RBP1, SERPING1, SH3GL1, SLC23A1, SMARCA2, SPARCL1, STAR, ZIM2

Study: PMID:16969345
Link: http://genesigdb.org/genesigdb/signaturedetail.jsp?signatureId=16969345-Table3
